Organism: Homo sapiens
Source: miEAA, miRWalk GO mature

microRNAs (5):
- hsa-miR-1-3p
- hsa-miR-124-3p
- hsa-miR-133a-3p
- hsa-miR-26b-5p
- hsa-miR-361-3p

microRNA set: GO0071435 potassium ion export
